Phenotype: border follicle cell
Species: Drosophila melanogaster
Database: FlyBase phenotype annotations (phenotypic class, or the anatomical structure affected)
Description: A follicle cell that migrates from the anterior pole of the egg chamber, between the nurse cells, to the anterior of the oocyte where they participate in formation of the micropyle. About 6-10 border cells per egg chamber migrate as a tightly associated cluster.
Identifier: FBbt:00004905
Synonyms: border cell
Parent terms: is a follicle cell

Genes whose perturbation gives this phenotype (114):
- Pka-C1 (Protein kinase, cAMP-dependent, catalytic subunit 1): Pka-C1<H2> (ectopic, somatic clone) PMID:10769240; Pka-C1<Tw2> PMID:7734392; Pka-C1<B3> PMID:7734392; 2 more
- Mrtf (Myocardin-related transcription factor): Mrtf<Δ7> (cell autonomous, somatic clone) PMID:15239956; Mrtf<S9> (somatic clone) PMID:15239956; Mrtf<F2> (somatic clone) PMID:15239956; 1 more
- shg (shotgun): shg<1> (somatic clone) PMID:12198500; shg<R6> PMID:9971747; shg<R69> (germline clone) PMID:20184661; 9 more
- CalpB (Calpain-B): CalpB<361> PMID:22827336; CalpB<505> PMID:22827336
- sqh (spaghetti squash): sqh<AX3> (somatic clone) PMID:12198500; sqh<hs.PE> PMID:8625837
- Orc3 (Origin recognition complex subunit 3): Orc3<23G9> (somatic clone) PMID:16580993
- l(2)gl (lethal (2) giant larvae): l(2)gl<4> PMID:15056617; l(2)gl<F311> (heat sensitive) PMID:10410900
- shd (shade): shd<2> (somatic clone) PMID:24373956
- mir-989 (mir-989 stem loop): mir-989<KO> (somatic clone) PMID:23843983
- Su(var)2-10 (Suppressor of variegation 2-10): Su(var)2-10<unspecified> PMID:12403714
- twf (twinfilin): twf<110> (somatic clone) PMID:20410372; twf<EP3701> (heat sensitive) PMID:20410372
- l(2)50F7 (lethal (2) 50F7): l(2)50F7<50F7> (somatic clone) PMID:10101121
- Ced-12 (Ced-12): Ced-12<19F3> (somatic clone) PMID:18163987; Ced-12<KO> (somatic clone) PMID:17637670
- upd3 (unpaired 3): upd3<d232a> PMID:25245869
- fz (frizzled): fz<15> (somatic clone) PMID:17652348; fz<15> (cell non-autonomous, somatic clone) PMID:17652348
- vir (virilizer): vir<PBac79> (somatic clone) PMID:17483425
- l(2)11B9 (lethal (2) 11B9): l(2)11B9<11B9> (somatic clone) PMID:10101121; l(2)11B9<23A9> (somatic clone) PMID:10101121
- GMF (Glia maturation factor): GMF<1> PMID:25308079
- ecd (ecdysoneless): ecd<1> PMID:11163181
- par-6 (par-6): par-6<Δ226> (somatic clone) PMID:15456726
- cos (costa): cos<52B7> (ectopic) PMID:10101121; cos<52B7> (ectopic, somatic clone) PMID:10101121; cos<52B7> (somatic clone) PMID:10101121; 1 more
- slbo (slow border cells): slbo<ry8ex2d> (somatic clone) PMID:10949024; slbo<01310> PMID:1394432; slbo<01310> PMID:7566961; 21 more
- hop (hopscotch): hop<2> (somatic clone) PMID:11804783; hop<2> (somatic clone) PMID:12586061; hop<2> PMID:11779460
- psidin (phagocyte signaling impaired): psidin<55D4> PMID:21406550; psidin<55D4> (somatic clone) PMID:21406550; psidin<85D1> (somatic clone) PMID:21406550
- Stat92E (Signal-transducer and activator of transcription protein at 92E): Stat92E<397> PMID:11779460; Stat92E<56D3> PMID:11779460; Stat92E<06346> PMID:11779460; 4 more
- Rme-8 (Receptor mediated endocytosis 8): Rme-8<PBac1916> (somatic clone) PMID:17483425
- dome (domeless): dome<unspecified> PMID:12403714; dome<PL100> PMID:12403714; dome<G0441> (somatic clone) PMID:12403714
- Pxt (Peroxinectin-like): Pxt<f01000> PMID:18216169; Pxt<EY03052> PMID:18216169
- kibra (kibra): kibra<Δ32> PMID:23733343
- dsh (dishevelled): dsh<1> PMID:17652348
- usp (ultraspiracle): usp<unspecified> (somatic clone) PMID:11163181
- Ada2b (transcriptional Adaptor 2b): Ada2b<1> (somatic clone) PMID:33988679
- Rala (Ras-like protein A): Rala<PG69> (somatic clone) PMID:18552769
- zip (zipper): zip<17F1> (somatic clone) PMID:16580993; zip<17F1> (somatic clone) PMID:10101121
- l(2)17E1 (lethal (2) 17E1): l(2)17E1<17E1> (somatic clone) PMID:10101121
- jing (jing): jing<31E6> (somatic clone) PMID:10101121; jing<22F3> (somatic clone) PMID:10101121; jing<22F3> (somatic clone) PMID:11152631; 1 more
- dysf (dysfusion): dysf<JW> (clone of cells) PMID:35867785
- kst (karst): kst<unspecified> PMID:10477760
- fs(1)221a (female sterile (1) 221a): fs(1)221a<221a> PMID:11156616
- wts (warts): wts<x1> PMID:23733343
- p23 (p23): cPges<EY05607> PMID:38283991
- 31B8 (31B8): 31B8<31B8> PMID:10101121
- Hrb27C (Heterogeneous nuclear ribonucleoprotein at 27C): Hrb27C<PBac456> (somatic clone) PMID:17483425; Hrb27C<PBac1527> (somatic clone) PMID:17483425
- Tm1 (Tropomyosin 1): Tm1<02299> PMID:21406550; Tm1<Su(flw)4> PMID:21406550; Tm1<ZCL0722> (somatic clone) PMID:21406550; 3 more
- rols (rolling pebbles): rols<T627> (somatic clone) PMID:16580994
- SCAR (SCAR): SCAR<Δ37> (somatic clone) PMID:33988679
- Lis-1 (Lissencephaly-1): Lis-1<G10.14> (somatic clone) PMID:22808215
- apt (apontic): apt<KG05830> (oogenesis stage S10) PMID:18477455; apt<167> (oogenesis stage S10, somatic clone) PMID:18477455; apt<41> (oogenesis stage S10, somatic clone) PMID:18477455; 1 more
- mim (missing-in-metastasis): mim<null> PMID:20385776
- not (non-stop): not<1> (somatic clone) PMID:33988679
- Dhc64C (Dynein heavy chain 64C): Dhc64C<4-19> (somatic clone) PMID:21350010; Dhc64C<4-19> (somatic clone) PMID:22808215
- Gli (Gliotactin): Gli<69G7> (somatic clone) PMID:16580993
- Ptpmeg (Protein tyrosine phosphatase Meg): Ptpmeg<1> PMID:25263444
- beta-Spec (beta Spectrin): β-Spec<FY18> (cell autonomous, somatic clone) PMID:25589787
- kis (kismet): kis<PBac5201> (somatic clone) PMID:17483425; kis<PBac911> (somatic clone) PMID:17483425
- Shc (SHC-adaptor protein): Shc<111-40> (somatic clone) PMID:17637670
- baz (bazooka): baz<EH171> (somatic clone) PMID:12642496; baz<4> (somatic clone) PMID:15456726
- N (Notch): N<l1N-ts2> (heat sensitive) PMID:17010965; N<l1N-ts1> (heat sensitive) PMID:16014514
- Hrs (Hepatocyte growth factor regulated tyrosine kinase substrate): Hrs<D28> (somatic clone) PMID:16054027
- Akr1B (Aldo-keto reductase 1B): Ar1<PL00034> PMID:38283991; Ar1<EY07011> PMID:38283991; Ar1<d00405> PMID:38283991
- Lkb1 (Lkb1 kinase): Lkb1<4A4-2> (somatic clone) PMID:18976916; Lkb1<4B1-11> PMID:18976916
- dlg1 (discs large 1): dlg1<2> PMID:15056617
- fng (fringe): fng<13> (cell non-autonomous, somatic clone) PMID:12399305
- aPKC (atypical protein kinase C): aPKC<EGFP> PMID:35612426
- fs(1)260 (female sterile (1) 260): fs(1)260<260> PMID:11156616
- tai (taiman): tai<61G1> PMID:19350016; tai<PBac4936> (somatic clone) PMID:17483425; tai<PBac4624> (somatic clone) PMID:17483425; 3 more
- Burs (Bursicon): Burs<Z5569> PMID:27130192
- Fas2 (Fasciclin 2): Fas2<EB112> PMID:15056617; Fas2<rd1> PMID:15056617
- Vang (Van Gogh): Vang<stbm-6> (cell non-autonomous) PMID:17652348; Vang<stbm-6> PMID:17652348; Vang<stbm-6> (somatic clone) PMID:17652348
- Mhc (Myosin heavy chain): Mhc<1> (somatic clone) PMID:16580994; Mhc<3> (somatic clone) PMID:16580994
- l(2)12A9 (lethal (2) 12A9): l(2)12A9<12A9> (somatic clone) PMID:10101121
- l(2)65C2 (lethal (2) 65C2): l(2)65C2<65C2> (somatic clone) PMID:10101121
- Pvf1 (PDGF- and VEGF-related factor 1): Pvf1<EP1624> PMID:11595182; Pvf1<EP1624> PMID:16712835; Pvf1<EP1624> PMID:21300853; 2 more
- l(2)46F4 (lethal (2) 46F4): l(2)46F4<46F4> (somatic clone) PMID:10101121
- stai (stathmin): stai<KO> (somatic clone) PMID:22808215; stai<KO> PMID:22808215
- par-1 (par-1): par-1<Δ-16> (somatic clone) PMID:18976916; par-1<27C1> (somatic clone) PMID:18976916; par-1<27C1> (somatic clone) PMID:10101121; 1 more
- arm (armadillo): arm<4> PMID:8269848
- bs (blistered): bs<2R14> (somatic clone) PMID:15239956
- alpha-Cat (alpha Catenin): α-Cat<1> (somatic clone) PMID:23417122; α-Cat<1> (somatic clone) PMID:22266901
- aop (anterior open): aop<884> (somatic clone) PMID:16014514; aop<yan-1> (somatic clone) PMID:16014514; aop<PBac104> (somatic clone) PMID:16580994; 3 more
- ptc (patched): ptc<S2> (ectopic, somatic clone) PMID:10769240
- Socs36E (Suppressor of cytokine signaling at 36E): Socs36E<178> PMID:23583584
- Ets97D (Ets at 97D): Ets97D<tne-1> PMID:7566961
- Cortactin (cortactin): Cortactin<M7> (cell autonomous, somatic clone) PMID:14706700; Cortactin<M7> PMID:20385776; Cortactin<M7> PMID:14706700
- Ras85D (Ras oncogene at 85D): Ras85D<Q13.hs> PMID:9169047
- Catsup (Catecholamines up): Catsup<68E2> (somatic clone) PMID:16580993
- Act5C (Actin 5C): Act5C<slbo.EGFP> PMID:12198500
- l(2)18E4 (lethal (2) 18E4): l(2)18E4<18E4> (somatic clone) PMID:10101121
- sqd (squid): sqd<j4B4> (germline clone) PMID:16291786
- chic (chickadee): chic<221> PMID:7600952
- Rac1 (Rac1): Rac1<N17.hs> PMID:8636236
- 14-3-3zeta (14-3-3zeta): 14-3-3ζ<P1188> (somatic clone) PMID:18976916
- rk (rickets): rk<11P> (somatic clone) PMID:27130192; rk<KB61> (somatic clone) PMID:27130192; rk<JL78> (somatic clone) PMID:27130192
- cpb (capping protein beta): cpb<M143> PMID:23733343
- Atx2 (Ataxin-2): Atx2<X1> (germline clone) PMID:12524342
- sima (similar): sima<KG07607> (oogenesis stage S9, somatic clone) PMID:19966858; sima<j11B7> (oogenesis stage S9, somatic clone) PMID:19966858; sima<KG07607> (oogenesis stage S10, somatic clone) PMID:19966858; 1 more
- eya (eyes absent): eya<D1> (somatic clone, increased number) PMID:12403709; eya<E11> (somatic clone, increased number) PMID:12403709; eya<54C2> (somatic clone, increased number) PMID:12403709
- spoon (spoonbill): spoon<1> (somatic clone) PMID:17492752; spoon<1> PMID:17492752
- Cbl (Cbl proto-oncogene): Cbl<F165> (somatic clone) PMID:16054027
- Six4 (Six4): Six4<289> (ectopic, somatic clone) PMID:16580994
- upd1 (unpaired 1): upd1<sisC-5> PMID:11779460; upd1<YM55> (somatic clone) PMID:12399305; upd1<YM55> PMID:11779460
- hpo (hippo): hpo<42-47> PMID:23733343
- Pvr (PDGF- and VEGF-receptor related): Pvr<c02195> (somatic clone) PMID:12810594
- tgo (tango): tgo<1> (oogenesis stage S10, somatic clone) PMID:19966858; tgo<1> (oogenesis stage S9, somatic clone) PMID:19966858
- Diap1 (Death-associated inhibitor of apoptosis 1): Diap1<j5C8> (somatic clone) PMID:15242648; Diap1<4> (somatic clone) PMID:15242648; Diap1<21-2s> (somatic clone) PMID:15242648; 2 more
- l(2)61E5 (lethal (2) 61E5): l(2)61E5<61E5> (somatic clone) PMID:10101121
- l(2)3A2 (lethal (2) 3A2): l(2)3A2<3A2> (somatic clone) PMID:10101121
- phtm (phantom): phtm<FL99> (oogenesis stage S10A, somatic clone) PMID:24373956; phtm<FT59> (oogenesis stage S10, somatic clone) PMID:24373956
- mbc (myoblast city): mbc<C2> (somatic clone) PMID:11595182; mbc<D11.2> (somatic clone) PMID:11595182
- ex (expanded): ex<e1> (somatic clone) PMID:33988679; ex<AP50> PMID:23733343
- slmb (supernumerary limbs): slmb<PBac4251> (somatic clone) PMID:17483425
- ttk (tramtrack): ttk<79A6> (somatic clone) PMID:16580993; ttk<85G5> (somatic clone) PMID:16580993; ttk<1e11> (cell autonomous, somatic clone) PMID:16580993
- cher (cheerio): cher<EPSΔ5> PMID:12885568
- l(2)2D8 (lethal (2) 2D8): l(2)2D8<9B9> (somatic clone) PMID:10101121; l(2)2D8<2D8> (somatic clone) PMID:10101121
